Phenotype: genetic pathway activation variant
Species: Caenorhabditis elegans
Database: WormBase phenotype annotations
Description: Any variation in triggering of the set of interactions occurring between a group of genes who depend on each other's individual functions in order to make the aggregate function of the network available to the cell, compared to control.
Identifier: WBPhenotype:0001266
Parent terms: is a genetic pathway variant

Genes whose perturbation gives this phenotype (2):
- nsy-1 (Mitogen-activated protein kinase kinase kinase nsy-1;mitogen-activated protein kinase kinase kinase): (allele) WBPaper00035490
- rhy-1 (Regulator of hypoxia-inducible factor 1): (allele) WBPaper00040881
